Organism: Gallus gallus
Source: Gene Ontology annotations
Aspect: biological process
Evidence codes: IBA biological aspect of ancestor; IEA electronic annotation

Genes annotated directly (1):
- DCT (dopachrome tautomerase): involved in, IBA

Genes annotated directly: involved in, IEA (5):
KDM1A, FZD3, CTNNB1, DISC1, ZNF335

GO term: positive regulation of neuroblast proliferation
Any process that activates or increases the rate of neuroblast proliferation.
Identifier: GO:0002052
Synonyms: up regulation of neuroblast proliferation; up-regulation of neuroblast proliferation; upregulation of neuroblast proliferation
Parent terms: is a positive regulation of neurogenesis; is a regulation of neuroblast proliferation; is a positive regulation of neural precursor cell proliferation
Regulates: positively regulates neuroblast proliferation
